microRNA set: mRNA 5'-UTR binding
Species: Homo sapiens
Database: miEAA, miRPathDB GO Molecular function mature

microRNAs (21):
- hsa-miR-548f-3p
- hsa-miR-140-5p
- hsa-miR-193a-5p
- hsa-miR-6069
- hsa-miR-4278
- hsa-miR-548a-3p
- hsa-let-7a-5p
- hsa-miR-548c-3p
- hsa-miR-138-5p
- hsa-miR-4795-3p
- hsa-miR-5681b
- hsa-miR-548e-3p
- hsa-miR-7112-5p
- hsa-miR-1277-5p
- hsa-miR-615-3p
- hsa-miR-655-5p
- hsa-miR-548ar-3p
- hsa-let-7c-3p
- hsa-miR-5011-5p
- hsa-miR-548az-3p
- hsa-miR-744-5p
